GO term: glutathione transmembrane transporter activity
Species: Sus scrofa
Database: Gene Ontology annotations
Description: Enables the transfer of glutathione, the tripeptide glutamylcysteinylglycine, from one side of a membrane to the other.
Identifier: GO:0034634
Parent terms: is a tripeptide transmembrane transporter activity; is a modified amino acid transmembrane transporter activity; is a sulfur compound transmembrane transporter activity
Aspect: molecular function
Evidence codes: IBA biological aspect of ancestor; IEA electronic annotation

Genes annotated directly (1):
- ABCC1 (ATP binding cassette subfamily C member 1): enables, IBA

Genes annotated directly: enables, IEA (4):
- ABCC5 (ATP binding cassette subfamily C member 5)
- SLC25A40 (solute carrier family 25 member 40)
- GJA1 (gap junction protein alpha 1)
- SLC25A39 (solute carrier family 25 member 39)
